GeneRIF Biological Term Annotations
Organism: Homo sapiens
Source: Harmonizome
Statements describing functions of genes distilled from biomedical publications

## xdingcd4
Genes: CXCL8, NEWENTRY, RNF2

## rsmad
Genes: ACVR1, LEMD3, NLRP3, RAC1, TGFBR2

## betacatenintcfactivated
Genes: CTNNB1, HNF1A, STMN2

## bfar
bifunctional apoptosis regulator.  (NCBI Entrez Gene Database, 51283)
Genes: BFAR, NGFR

## atg2b
autophagy related 2B.  (NCBI Entrez Gene Database, 55102)
Genes: ATG2A, ATG2B, DICER1, MIR130A

## venule
A small vein, especially one joining capillaries to larger veins. (BRENDA Tissue and Enzyme Source Ontology, BTO_0002626)
Genes: EFNA1, IL33

## cia2acia1
Genes: CIAO1, CIAO2A, CIAO2B

## gjd2
Genes: GJC1, GJD2

## ncr1
natural cytotoxicity triggering receptor 1.  (NCBI Entrez Gene Database, 9437)
Genes: NCR1, NPC1, NPC1L1

## esam
Genes: CLMP, ESAM

## hec1b
Genes: ERBB2, MIR125B1, MIR125B2, SLC12A4

## get4
golgi to ER traffic protein 4 homolog (S. cerevisiae).  (NCBI Entrez Gene Database, 51608)
Genes: BAG6, GET4, UBL4A

## tnfaip8
tumor necrosis factor, alpha-induced protein 8.  (NCBI Entrez Gene Database, 25816)
Genes: FBXW5, NR2F1, TIPE1, TNFAIP8, TSC2

## ubap2l
ubiquitin associated protein 2-like.  (NCBI Entrez Gene Database, 9898)
Genes: BMI1, UBAP2L

## eif3b
eukaryotic translation initiation factor 3, subunit B.  (NCBI Entrez Gene Database, 8662)
Genes: EIF3A, EIF3B, EIF3J, NREP, TGFB1

## malcavernin
Genes: CCM2, KRIT1, PDCD10

## cyp2b65
Genes: CYP2B6, CYP2C19

## oxsr1
oxidative stress responsive 1. The product of this gene belongs to the Ser/Thr protein kinase family of proteins. It regulates downstream kinases in response to environmental stress, and may play a role in regulating the actin cytoskeleton. [provided by RefSeq, Jul 2008] (NCBI Entrez Gene Database, 9943)
Genes: OXSR1, SLC12A1, SLC12A2, WNK1, WNK3

## memorhoamdia1
Genes: DIAPH1, RHOA

## cd248
CD248 molecule, endosialin.  (NCBI Entrez Gene Database, 57124)
Genes: CD248, EPHB1, P2RY2

## arglu1
arginine and glutamate rich 1.  (NCBI Entrez Gene Database, 55082)
Genes: ARGLU1, MED1

## fcer1g
Fc fragment of IgE, high affinity I, receptor for; gamma polypeptide. The high affinity IgE receptor is a key molecule involved in allergic reactions. It is a tetramer composed of 1 alpha, 1 beta, and 2 gamma chains. The gamma chains are also subunits of other Fc receptors. [provided by RefSeq, Jul 2008] (NCBI Entrez Gene Database, 2207)
Genes: FCER1G, KIR2DL4, MS4A2

## vti1atcf7l2
Genes: NEWENTRY, TCF7L2, VTI1A

## xiapinduced
Genes: AFP, XIAP

## gpr65
Genes: GPR65, MMP3

## baf250a
Genes: ARID1A, NR3C1, SMARCA4

## ilaprazole
Genes: CYP2C19, CYP3A4, CYP3A5

## rab6b
RAB6B, member RAS oncogene family.  (NCBI Entrez Gene Database, 51560)
Genes: BICD1, RAB6B

## tfiiic102
Genes: DEDD, DEDD2, GTF3C3

## znf350
zinc finger protein 350.  (NCBI Entrez Gene Database, 59348)
Genes: BRCA1, ZNF350

